Therapeutic Target Database, clinical trial target

Drugs by highest clinical status
Phase 1: CAR-T cells targeting Lewis-Y (car-t-cell-therapy)
Terminated: IGN-311

Synonyms: Lewis-Y carbohydrate antigen; Lewis-Y
Target: Carbohydrate antigen Lewis-Y (Lewis-Y)
